GO term: 3-mercaptopyruvate sulfurtransferase activity
Species: Homo sapiens
Database: Gene Ontology annotations
Description: Catalysis of the reaction: 2-oxo-3-sulfanylpropanoate + [thioredoxin]-dithiol = [thioredoxin]-disulfide + hydrogen sulfide + pyruvate + H+. Note that 2-oxo-3-sulfanylpropanoate is also known as 3-mercaptopyruvate.
Identifier: GO:0016784
Synonyms: 3-mercaptopyruvate sulphurtransferase activity; mercaptopyruvate sulfurtransferase activity
Parent terms: is a sulfurtransferase activity
Aspect: molecular function
Evidence codes: IBA biological aspect of ancestor; IEA electronic annotation; ISS sequence or structural similarity

Genes annotated directly (1):
- MPST (mercaptopyruvate sulfurtransferase): enables, IEA; ISS; IBA
